Wounds and Injuries
Rattus norvegicus, miEAA, miRWalk Diseases mature

microRNAs (4):
rno-miR-29a-3p, rno-miR-29c-3p, rno-miR-1-3p, rno-miR-21-5p
